Organism: Schizosaccharomyces pombe
Source: PomBase single-locus phenotype annotations

Genes whose perturbation gives this phenotype (5):
- rad50 (DNA repair protein Rad50): rad50delta (deletion, Chromatin immunoprecipitation experiment) PMID:24806966
- exo1 (exonuclease I Exo1): exo1delta (deletion, Chromatin immunoprecipitation experiment) PMID:24806966
- reb1 (RNA polymerase I transcription termination factor/ RNA polymerase II transcription factor Reb1): reb1delta (deletion, gel electrophoresis) PMID:21118960
- rad9 (checkpoint clamp complex protein Rad9): rad9delta (deletion, Chromatin immunoprecipitation experiment) PMID:24806966
- rad17 (RFC-like checkpoint protein Rad17): rad17delta (deletion, Chromatin immunoprecipitation experiment) PMID:24806966

Further genes annotated to more specific terms (6):
rtf1 swi3 swi1 rtf2 pfh1 mrc1

Phenotype: abnormal replication fork arrest
A cellular process phenotype observed in the vegetative growth phase of the life cycle in which replication fork arrest is abnormal.
Identifier: FYPO:0003088
Synonyms: abnormal replication fork arrest during vegetative growth
Parent terms: is a regulation phenotype during vegetative growth; is a DNA metabolism phenotype during vegetative growth; is a abnormal cellular process during vegetative growth
Child terms with annotated genes: increased replication fork arrest at tRNA locus (1); decreased replication fork arrest at RTS1 barrier (5); decreased replication fork arrest at tRNA locus (1); increased replication fork arrest at RTS1 barrier (1)
